Kinase: MAP3K7 (mitogen-activated protein kinase kinase kinase 7)
Species: Homo sapiens
Database: KEA3, PIPs library
Content: binding partners predicted by PIPs

Interacting proteins (19):
STAT1 CALM2 SMAD2 NR4A2 TRAF1 JUNB STAT5B CLTC MAPK1 NR4A1 SMAD1 STAM2 NFKBIA JUN STAM JUND TGFBR1 STAT5A CREBBP
